Organism: Homo sapiens
Source: Enrichr library Rare Diseases AutoRIF ARCHS4 Predictions
Set type: genes associated with a disease
Resource: https://amp.pharm.mssm.edu/geneshot/

Genes (200):
A2M AC005077.14 ACAP3 ACIN1 ADAMTS7 AEBP1 AGAP3 AGT ANGPTL2 ANGPTL7 ANKH AP2A1 APOE APP ARFGAP1 ARHGAP35 ARHGAP39 ARHGEF10L ARHGEF11 ARHGEF17 ARHGEF25 ASPN ATN1 ATRN ATXN2L
ATXN7L3 B4GALNT4 BAG6 BTBD2 CADM4 CARM1 CCDC183 CD276 CD81 CDC42BPB CDK18 CHAD CHMP4B CHPF CIC CLASRP CLCN7 CLIP2 CLSTN3 COL10A1 COL11A1 COL11A2 COL18A1 COL22A1 COL27A1
COL3A1 COL4A5 COL5A1 COL5A2 CPSF1 CRLF1 CTD-2182N23.1 CTHRC1 CTSK CTSZ CUL7 DAB2IP DDR1 DMP1 DNAJB2 DOT1L DUSP9 DVL3 EPOP ERF FAM168A FBN3 FBXL19 FKBP10 FMNL2
FOXE1 FOXP4 FSCN1 FZD1 GAA GNB1 GPC3 GPR107 GRINA GTF2IP4 HNRNPUL2 HS6ST1 HTRA1 IBSP IGFBP2 INPPL1 ISM1 ITGB5 KANK1 KIAA1217 KIFC2 LAMB2 LENG8 LLGL1 LMNTD2
LRP1 LUM LZTS2 MAPK8IP3 MDFI MEGF8 MEPE MINK1 MLLT1 MMP11 MMP14 MMP15 MOGS MST1P2 MTA1 MTSS2 MXRA5 MYRF NCOR2 NECTIN2 NID1 NISCH NLGN2 NOMO1 NOTUM
NPIPA1 NRP2 NUCB1 OBSL1 OGFR OLFML2B OMD PBX2 PCDHGC3 PIP5K1C PKD1P5 PLCG1 PLD3 PLEKHM2 PLOD1 PLXNB1 PLXNB2 PLXNB3 POR PPP1R12C PRAG1 PRRC2A PRRC2B PTK7 PTMS
PTOV1 PTPRS QKI RCOR2 RHPN1 RP11-958N24.1 RRBP1 RTKN RUSF1 SBF1 SCAF1 SCRIB SDC2 SELENON SFRP4 SGSM2 SH3PXD2B SIRPA SLC22A31 SLC25A29 SLC39A7 SMO SMOC2 SNRNP70 SORBS3
SOST SOX10 SPARC SPHK1 SPTBN5 SRC SREBF2 STRN4 SYNGAP1 TAOK2 TEAD2 TESK1 TM9SF4 TMEM132A TMEM259 TMEM63B TNS3 TPO TTYH3 VANGL2 VAV2 VWA1 ZC3H7B ZMIZ2 ZMYND15

Gene set: Spondyloepimetaphyseal dysplasia Missouri type
